Organism: Homo sapiens
Source: Enrichr library Rummagene signatures
Set type: gene sets mined from supplementary tables of open-access papers
Resource: https://rummagene.com/

Labelled up (96):
TFCP2L1 ADAMTS17 SORBS2 POLL PCSK6 TRIM29 OVOL2 APOBEC3D GRHL3 LARP1B APOBEC3F JADE1 FOXE1 CREG1 RIPK3 MAML3 ID1 PRDX3 IRF6 VGLL1 ARRB2 ZNF48 SOX6 TFAP2C SOX7
HES5 MXD1 ZNF185 HES2 CARHSP1 KIAA1958 LGALS9C DEAF1 ICAM1 APOBEC3G GRHL1 MYD88 ZBTB7B APOBEC3H PTTG3P SATB1 RNF166 PIM1 NRK NEIL1 HES6 CLU KLF4 BARX2 SALL2
HES7 BAG1 ZFHX2 POLR1B NFATC2 APOBEC3B VAV1 NOTCH3 SIGIRR SYK LGALS9 IL1B FOXA2 SNAI2 ZEB1 CRTC1 CEBPA AKNA KIT JUP CARD11 TRAPPC9 MAFB FOXQ1 ID3
CERS4 CTNNBIP1 GRHL2 RAPGEF5 LGALS9B PCBD1 ZBTB48 PTTG1 HR NFKBIZ EOMES SEMA4A CASZ1 MACC1 E2F2 NR4A1 PTTG2 REPIN1 EPAS1 IRF5 E2F5

Gene set: PMC6719800-NIHMS1538149-supplement-2.xlsx-B GSK-LSD1 UP TFs-GeneName
Study: PMC6719800
